# negative regulation of platelet aggregation

Organism: Homo sapiens
Source: Gene Ontology annotations
Aspect: biological process
Evidence codes: IBA biological aspect of ancestor; IDA direct assay; IEA electronic annotation; IMP mutant phenotype; ISS sequence or structural similarity

Any process that decreases the rate, frequency or extent of platelet aggregation. Platelet aggregation is the adhesion of one platelet to one or more other platelets via adhesion molecules.

Genes annotated directly (10):
- ADAMTS18 (ADAM metallopeptidase with thrombospondin type 1 motif 18): acts upstream of or within, IDA PMID:19218546 | involved in, IEA
- ALOX12 (arachidonate 12-lipoxygenase, 12S type): involved in, ISS; IEA
- C1QTNF1 (C1q and TNF related 1): involved in, IDA PMID:16195328; IBA
- CD9 (CD9 molecule): involved in, IDA PMID:18541721
- CEACAM1 (CEA cell adhesion molecule 1): involved in, ISS
- PRKCD (protein kinase C delta): involved in, ISS; IEA
- PRKG1 (protein kinase cGMP-dependent 1): involved in, IMP PMID:16990611
- SERPINE2 (serpin family E member 2): involved in, IEA; ISS PMID:19855083
- SH2B3 (SH2B adaptor protein 3): involved in, IEA; ISS PMID:27430239
- TMX1 (thioredoxin related transmembrane protein 1): involved in, IDA PMID:30425049; IEA

Identifier: GO:0090331
Parent terms: is a negative regulation of platelet activation; is a negative regulation of homotypic cell-cell adhesion; is a regulation of platelet aggregation
Regulates: negatively regulates platelet aggregation
